GO term: snRNA transcription
Species: Saccharomyces cerevisiae S288C
Database: Gene Ontology annotations
Description: The synthesis of small nuclear RNA (snRNA) from a DNA template.
Identifier: GO:0009301
Parent terms: is a DNA-templated transcription; is a snRNA metabolic process
Child terms with annotated genes: snRNA transcription by RNA polymerase III (1)
Aspect: biological process
Evidence codes: IBA biological aspect of ancestor; IMP mutant phenotype

Genes annotated directly (3):
- BDF1 (chromatin-binding protein BDF1): involved in, IMP PMID:7816623
- RTR1 (RNA polymerase II subunit B1 CTD phosphatase RTR1): involved in, IBA
- RTR2 (putative protein-serine/threonine phosphatase): involved in, IBA

Further genes annotated to more specific terms (1):
RET1
